mitochondrial DNA depletion syndrome 6
Homo sapiens, Rat Genome Database disease ontology annotations

A mitochondrial DNA depletion syndrome that is characterized by infantile onset of progressive liver failure, often leading to death in the first year of life, and has material basis in autosomal recessive inheritance of homozygous or compound heterozygous mutation in the mitochondrial inner membrane protein MPV17 gene on chromosome 2p23.

Identifier: DOID:0080125
Synonyms: mitochondrial DNA depletion syndrome 6 (hepatocerebral type); MPV17-associated hepatocerebral MDS; MPV17-related hepatocerebral mitochondrial DNA depletion syndrome; MPV17-RELATED MITOCHONDRIAL DNA MAINTENANCE DEFECT; MTDPS6; Navajo familial neurogenic arthropathy
Parent terms: is a autosomal recessive disease; is a mitochondrial DNA depletion syndrome; is a liver disease; is a peripheral nervous system disease; is a Nervous System Heredodegenerative Disorders
Evidence codes: EXP inferred from experiment; IAGP association of genotype and phenotype

Genes annotated directly (1):
- MPV17 (mitochondrial inner membrane protein MPV17): EXP from CTD; IAGP from ClinVar; IAGP from OMIM; 9 more
